PMC3238182__F1
Homo sapiens, Harmonizome dataset PFOCR Pathway Figure Associations 2024

Involvement of miR-221/222 as downstream effectors of the EGFR-RAS-RAF-MEK pathway in progression of metastatic transformation of breast cancer tumors (Pathway Figure Optical Character Recognition, )

Study: PMC3238182
Link: https://pfocr.wikipathways.org/figures/PMC3238182__F1.html
Set type: pathway
Association: protein-pathway associations extracted from figures in published literature
Measurement: association by literature curation

Genes (8):
- CDH1 (cadherin 1)
- EGF (epidermal growth factor)
- EGFR (epidermal growth factor receptor)
- FOSL1 (FOS like 1, AP-1 transcription factor subunit)
- GRB2 (growth factor receptor bound protein 2)
- TRPS1 (transcriptional repressor GATA binding 1)
- ZEB1 (zinc finger E-box binding homeobox 1)
- ZEB2 (zinc finger E-box binding homeobox 2)
